# neuronal cell body (GO:0043025)

Organism: Homo sapiens
Source: miEAA, GO Annotations mature

microRNAs (1):
- hsa-miR-107
